Structure: ABprappaaa
Species: Caenorhabditis elegans
Database: WormBase anatomy annotations
Description: embryonic cell
Identifier: WBbt:0006597
Parent terms: is a embryonic cell

Genes expressed here (5):
- hcp-3 (Histone H3-like centromeric protein hcp-3): uncertain, WBPaper00005281
- nhr-2 (Nuclear hormone receptor family member nhr-2): uncertain, WBPaper00002779
- ten-1 (EGF-like domain-containing protein;Teneurin-1;Tox-GHH domain-containing protein): WBPaper00025239
- elt-6 (Transcription factor elt-6): WBPaper00004833
- egl-18 (Putative transcription factor egl-18): WBPaper00004833

Genes expressed here: WBPaper00040986 (5):
- R144.3 (C2H2-type domain-containing protein)
- zip-8 (bZIP transcription factor 8)
- nhr-23 (Nuclear hormone receptor family member nhr-23)
- ceh-41 (Homeobox domain-containing protein)
- nhr-49 (NR LBD domain-containing protein;Nuclear hormone receptor family member nhr-49)
